# regulation of transcription factor import into nucleus (GO:0042990)

Organism: Caenorhabditis elegans
Source: WormEnrichr library GO Biological Process GeneRIF
Set type: genes linked to the term through PubMed papers that mention both

Genes (17):
daf-16, skn-1, bar-1, wrm-1, apr-1, gcs-1, trx-1, pry-1, pmk-1, daf-12, pop-1, ocr-2, atfs-1, par-5, jnk-1, hsp-16.2, zfp-1
